Organism: Homo sapiens
Source: Gene Ontology annotations
Aspect: molecular function
Evidence codes: EXP inferred from experiment; IBA biological aspect of ancestor; IDA direct assay; IEA electronic annotation; ISS sequence or structural similarity

Genes annotated directly (13):
- TNKS2 (tankyrase 2): enables, IEA
- PARP4 (poly(ADP-ribose) polymerase family member 4): enables, IEA
- PARP16 (poly(ADP-ribose) polymerase family member 16): enables, IDA PMID:25043379; IDA PMID:34314702; IEA
- PARP11 (poly(ADP-ribose) polymerase family member 11): enables, EXP PMID:25043379; IEA
- PARP3 (poly(ADP-ribose) polymerase family member 3): enables, IDA PMID:20064938; IDA PMID:25043379; IEA
- PARP6 (poly(ADP-ribose) polymerase family member 6): enables, IDA PMID:25043379; IEA
- PARP1 (poly(ADP-ribose) polymerase 1): enables, IDA PMID:19764761; IDA PMID:25043379; IDA (has input CGAS; occurs in cytosol; part of negative regulation of innate immune response) PMID:35460603; IBA; 1 more
- PARP2 (poly(ADP-ribose) polymerase 2): enables, IDA PMID:25043379; IBA; IEA
- PARP10 (poly(ADP-ribose) polymerase family member 10): enables, EXP PMID:18851833; IEA
- PARP12 (poly(ADP-ribose) polymerase family member 12): enables, EXP PMID:25043379; IEA
- PARP15 (poly(ADP-ribose) polymerase family member 15): enables, ISS; IEA
- TNKS (tankyrase): enables, IEA
- TIPARP (TCDD inducible poly(ADP-ribose) polymerase): enables, EXP PMID:30373764; IEA

GO term: NAD+-protein-aspartate ADP-ribosyltransferase activity
Catalysis of the reaction: L-aspartyl-[protein] + NAD+ = 4-O-(ADP-D-ribosyl)-L-aspartyl-[protein] + nicotinamide.
Identifier: GO:0140806
Parent terms: is a NAD+-protein mono-ADP-ribosyltransferase activity
